Transcription factor: ZNF774 (zinc finger protein 774)
Species: Homo sapiens
Database: ChEA3 tissue library, upper GI
Content: genes co-expressed with the factor in samples of this tissue

Co-expressed genes (300):
IGHVII-30-43, FCRL5, WDPCP, PCDHA4, SHISA9, CCDC169, CFAP69, CFAP54, FBXO15, TMEM212, FSIP2, MAB21L3, C2CD3, ZSCAN30, GNRHR2, HLA-DQA1, CYSLTR1, ASTN2, MCF2L2, SLC35E3, TRAPPC3L, FAM228B, CCDC144A, CLN5, MGAT4C,
RPAP2, CCDC122, SPTLC3, TTC7B, NEDD4, KYNU, OPHN1, NOPCHAP1, CHST12, TMEM45A, TCAF2, TBC1D8B, CLN3, ADAM32, GPR137C, ARMC10, SAG, PARP15, ORC4, CYP46A1, MIPOL1, ZC3H11D, GRAMD4P3, L2HGDH, ADAMTSL3,
HTN1, REL, REXO1L1P, SCLY, TNFRSF9, NXPE3, XAF1, RP11-749H20.3, LRRC69, NEUROD2, MMS22L, NFX1, ACOT11, SCD5, ADAMTS4, INTU, KLRD1, DDHD1, SPP2, SRD5A1, RPS6KA5, FYB2, AP002962.1, SZT2, TRIM73,
SLC24A4, FRK, HELB, RP11-286N22.8, FAM111B, ACBD7, NANOG, KPNA5, ZBTB8B, ZNF493, TMEM236, FAM241A, GBP4, ASB4, CDKL5, SLC25A30, LCLAT1, RILPL1, ASB3, RP5-1000K24.2, TRIM72, CT45A8, KRT18P35, KCNJ15, MYO15A,
PUS7L, ZNF556, C2orf92, OR13C5, NXNL2, CCDC144BP, CFLAR, SYTL2, RNFT2, KIAA1328, ZNF471, ZBTB25, SPINK9, GOLGA8G, CACNA1A, C5AR2, KIR3DX1, KCNV1, GSTO2, GOLGA8IP, ZNF280D, SULT1B1, FAM221A, GOLGA8EP, AP1M1,
ARHGAP28, SPATA6L, MPV17L, RP11-580J4.1, AC131056.6, ANKRD20A8P, PGBD4, ZNF480, LILRB4, GYG2P1, AC073333.1, LPIN1, LINC02898, XRCC2, PDE3B, TFPI, AP4S1, MRPS23, ZNF665, SLC35F4, MTO1, USP32P1, FBXO48, ORC6, CFAP251,
SLC4A8, ATP9B, POTEC, XKR9, DRAXIN, TOGARAM2, ZNF37A, GPALPP1, GABRA6, OR7D2, KCNE4, BLOC1S6, FAM153B, ORAI2, SFT2D2, RP11-111M22.2, RP11-570J4.2, ARHGAP22, FOXL2NB, MX2, RP11-192C21.3, RP11-96J15.1, ZAN, EFCAB8, FBXL18,
ATXN3, RP11-274M17.1, TPTE2P2, ZKSCAN3, GJD4, TPTEP1, ZNF383, FCAR, EIF4E, TPH2, RNF125, CCL5, ODF2L, GUCA1C, MORC4, LPAL2, C15orf40, FTO, BCORP1, HNRNPA1P54, AP1B1P1, SGK3, SLFN12L, MOSPD2, TPRXL,
KRTAP4-11, ZNF716, RP11-153M7.3, PTGIR, ITK, TMC2, MTRFR, MSANTD2P1, ST8SIA1, HERC2P8, ABRAXAS1, ZNF283, AL136097.1, ADGRD2, SLC9A4, AC009299.4, RCC2P3, CTC-499B15.1, PABPC1P2, TRIM69, CICP27, OR5AM1P, SLC16A10, CNTNAP3B, CTD-3105H18.5,
RP11-307A17.2, RILPL2, WTIP, RP3-435K13.1, USP49, HERC2P5, SSTR2, NME7, CFAP74, IFI44L, RP11-484L7.2, TNFRSF13C, CCND3P2, TAF8, RP11-478B9.2, CACNB4, NAV3, GJA8, ACSM2A, ATP10B, SCAND2P, HTN3, CUL4AP1, PSG6, NUGGC,
CT476828.21, CT476828.5, ZNF490, RPL5P20, SLC4A1AP, ABCA9, SMAD2, AL023875.1, HNRNPA1P40, ZBTB8A, HYKK, ZNF382, RP3-428A13.1, RP11-347C12.12, OPRD1, MARK2P9, PIAS2, AC005255.6, CNOT4P1, ZNF37BP, HCAR1, CYP4F9P, CATSPERG, KRT18P47, PPP5D1P,
LRRC74B, CA5A, HINFP, HAUS8, OR5A1, OR4N2, ZNF445, MTCO3P20, RP11-363E6.1, SOD2, SLC25A45, RP11-10O17.1, RPS4XP5, ALDH1L1, YIPF4, REXO1L6P, SAGE1, CCL28, ZNF8, VSTM1, NUDT9, RP11-359M6.2, BLMH, HAGH, METTL21A
